Organism: Homo sapiens
Source: miEAA, NPInter precursor

microRNAs (2):
- hsa-mir-150
- hsa-mir-421

microRNA set: NONHSAG022846
